Organism: Sus scrofa
Source: Gene Ontology annotations
Aspect: cellular component
Evidence codes: IBA biological aspect of ancestor; IEA electronic annotation

Genes annotated directly (2):
- IL12A (interleukin 12A): part of, IBA; IEA
- IL12B (interleukin 12B): part of, IBA; IEA

GO term: interleukin-12 complex
A protein complex that is composed of an interleukin-12 alpha (p35, product of the IL12A gene) and an interleukin-12 beta subunit (p40, product of the IL12B gene) and is secreted into the extracellular space.
Identifier: GO:0043514
Synonyms: IL-12 complex
Parent terms: is a extracellular protein-containing complex
